MIR34A (Homo sapiens): relations recorded in curated interaction databases

MIR34A interacts with ADARB1 (BioGRID) [PMID 28431233]; AIMP1 (BioGRID) [PMID 28431233]; AIMP2 (BioGRID) [PMID 28431233]; APOBEC3B (BioGRID) [PMID 28431233]; AQR (BioGRID) [PMID 28431233]; ATF1 (BioGRID) [PMID 28431233]; ATXN2L (BioGRID) [PMID 28431233]; C1QBP (BioGRID) [PMID 28431233]; CDC5L (BioGRID) [PMID 28431233]; CELF1 (BioGRID) [PMID 28431233]; CPSF1 (BioGRID) [PMID 28431233]; CPSF6 (BioGRID) [PMID 28431233]; DARS1 (BioGRID) [PMID 28431233]; DDX1 (BioGRID) [PMID 28431233]; DDX21 (BioGRID) [PMID 28431233]; DDX3X (BioGRID) [PMID 28431233]; DDX3Y (BioGRID) [PMID 28431233]; DHX36 (BioGRID) [PMID 28431233]; DHX37 (BioGRID) [PMID 28431233]; EDC4 (BioGRID) [PMID 28431233]; EIF2AK2 (BioGRID) [PMID 28431233]; EPRS1 (BioGRID) [PMID 28431233]; ESRP1 (BioGRID) [PMID 28431233]; FAM98A (BioGRID) [PMID 28431233]; FAM98B (BioGRID) [PMID 28431233].
MIR34A interacts with FIP1L1 (BioGRID) [PMID 28431233]; FUS (BioGRID) [PMID 28431233]; G3BP2 (BioGRID) [PMID 28431233]; HARS2 (BioGRID) [PMID 28431233]; HNRNPA0 (BioGRID) [PMID 28431233]; HNRNPA1 (BioGRID) [PMID 28431233]; HNRNPA2B1 (BioGRID) [PMID 28431233]; HNRNPA3 (BioGRID) [PMID 28431233]; HNRNPF (BioGRID) [PMID 28431233]; HNRNPH1 (BioGRID) [PMID 28431233]; HNRNPH2 (BioGRID) [PMID 28431233]; HNRNPH3 (BioGRID) [PMID 28431233]; HNRNPK (BioGRID) [PMID 28431233]; HNRNPL (BioGRID) [PMID 28431233]; HNRNPM (BioGRID) [PMID 28431233]; HNRNPR (BioGRID) [PMID 28431233]; IARS1 (BioGRID) [PMID 28431233]; IGF2BP1 (BioGRID) [PMID 28431233]; IGF2BP2 (BioGRID) [PMID 28431233]; IGF2BP3 (BioGRID) [PMID 28431233]; KARS1 (BioGRID) [PMID 28431233]; KNOP1 (BioGRID) [PMID 28431233]; LARP7 (BioGRID) [PMID 28431233]; LARS1 (BioGRID) [PMID 28431233]; LIN28A (BioGRID) [PMID 28431233].
MIR34A interacts with LIN28B (BioGRID) [PMID 28431233]; LRPPRC (BioGRID) [PMID 28431233]; MARS1 (BioGRID) [PMID 28431233]; MATR3 (BioGRID) [PMID 28431233]; MSI2 (BioGRID) [PMID 28431233]; MYEF2 (BioGRID) [PMID 28431233]; NOL6 (BioGRID) [PMID 28431233]; NONO (BioGRID) [PMID 28431233]; NUDT16L1 (BioGRID) [PMID 28431233]; NUDT21 (BioGRID) [PMID 28431233]; NUFIP2 (BioGRID) [PMID 28431233]; PDCD11 (BioGRID) [PMID 28431233]; PGAM5 (BioGRID) [PMID 28431233]; PLOD1 (BioGRID) [PMID 28431233]; PRMT1 (BioGRID) [PMID 28431233]; PTBP1 (BioGRID) [PMID 28431233]; PTBP3 (BioGRID) [PMID 28431233]; PUF60 (BioGRID) [PMID 28431233]; PUM1 (BioGRID) [PMID 28431233]; PURA (BioGRID) [PMID 28431233]; QARS1 (BioGRID) [PMID 28431233]; RARS1 (BioGRID) [PMID 28431233]; RBFOX2 (BioGRID) [PMID 28431233]; RBM12B (BioGRID) [PMID 28431233]; RBM14 (BioGRID) [PMID 28431233].
MIR34A interacts with RBM14-RBM4 (BioGRID) [PMID 28431233]; RBM4 (BioGRID) [PMID 28431233]; RTCB (BioGRID) [PMID 28431233]; SART3 (BioGRID) [PMID 28431233]; SF1 (BioGRID) [PMID 28431233]; SF3A1 (BioGRID) [PMID 28431233]; SF3A3 (BioGRID) [PMID 28431233]; SF3B1 (BioGRID) [PMID 28431233]; SF3B2 (BioGRID) [PMID 28431233]; SF3B3 (BioGRID) [PMID 28431233]; SF3B4 (BioGRID) [PMID 28431233]; SFPQ (BioGRID) [PMID 28431233]; SPOUT1 (BioGRID) [PMID 28431233]; STRBP (BioGRID) [PMID 28431233]; SYMPK (BioGRID) [PMID 28431233]; SYNCRIP (BioGRID) [PMID 28431233]; TAF15 (BioGRID) [PMID 28431233]; TIAL1 (BioGRID) [PMID 28431233]; TRA2A (BioGRID) [PMID 28431233]; TRA2B (BioGRID) [PMID 28431233]; TRIM25 (BioGRID) [PMID 28431233]; TRMT1L (BioGRID) [PMID 28431233]; U2SURP (BioGRID) [PMID 28431233]; UPF1 (BioGRID) [PMID 28431233]; UTP20 (BioGRID) [PMID 28431233].
MIR34A interacts with YBX1 (BioGRID) [PMID 28431233]; YBX2 (BioGRID) [PMID 28431233]; YBX3 (BioGRID) [PMID 28431233]; ZNF346 (BioGRID) [PMID 28431233].